# HP_SYSTEMIC_LUPUS_ERYTHEMATOSUS

Organism: Homo sapiens
Source: MSigDB 2026.2.Hs, Human Phenotype Ontology

Systemic lupus erythematosus. A chronic, relapsing, inflammatory, and often febrile multisystemic disorder of connective tissue, characterized principally by involvement of the skin, joints, kidneys, and serosal membranes. [https://orcid.org/0000-0002-0736-9199]

Members (35):
IRAK1 TLR7 IGHG2 CFTR C1QA SMPD1 TREX1 FCGR2B IKZF2 STAT4 DDX41 PLD4 FCGR2A IGKC TPP2 MASP2 ACP5 PNP FAS C1S PEPD C3 FASLG DOCK11 C8A
C4A SERPING1 SOCS1 SAT1 SEMA6B C2 SPP1 CASP10 DNASE1L3 DNASE1

Exact source: HP:0002725
